GTF2I (general transcription factor IIi)
Homo sapiens, ChEA3 tissue library, prostate

Content: genes co-expressed with the factor in samples of this tissue

Co-expressed genes (300):
GTF2IP4, SEMA6A, ZNF618, BCOR, AKAP9, AC010091.1, RP3-422G23.4, PBLD, PEX1, PON1, GRM8, C2CD5, SSX2, BAZ2A, CDK13, KIF16B, SON, ZNF736, LMBR1, ARHGAP35, PRSS41, SMC1B, RP11-407N17.3, RALGPS2, SSX2B,
ZNF729, MCCC2, TRRAP, CASTOR3P, KAT6A, PEG10, UBXN7, ALDH3A2, ZNF107, GABRB1, PAN2, PCDHB8, CBX5, NSD1, CCND1, DENND11, RBM12B, KBTBD11, IQSEC2, ALDH5A1, CLRN3, PDS5A, TPR, SMPDL3A, PPP1R9A,
RP11-1E11.1, RP11-402P6.15, RPRD2, NCOA2, ZNF318, CD2AP, KDM3B, CGN, SSX3, RRAGD, VIL1, CGB2, HGF, HSPD1P18, ADNP, TNKS, GUCY1A2, TMT1B, GRIN2D, ZKSCAN1, SYNRG, RAD50, GALNT11, TCAF1, DDX43P3,
ARFGEF1, ZNF595, CSRNP2, EPHA3, CDC40, CUX1, AC104073.1, PAXBP1, TMED4, HABP2, SCAF8, CDKN1B, MUC13, SLITRK6, TRIM24, SSX9P, SUSD2, SGCZ, TMT1A, C5, ZNF676, ARID2, TET3, TPTE, ARFGEF3,
WDFY3, RBL2, AF277315.13, DNAJC13, EIF4B, ZNF664, SH3RF1, SUOX, RPS27P29, AHCYL2, FAM111B, PCM1, MAGEA4, SSX6P, HIP1, RSBN1L, ZBTB10, TM4SF5, CPN1, LATS1, SPG11, NUCKS1, CTAG1B, SMIM14, CTAG1A,
CA11, RBM33, EZHIP, BICRAL, ANKRD52, RBAK, BMP6P1, AVL9, MAP4, IL17RD, BRD3, VPS41, GUCY2D, UNC13B, ADCY6, ZNF721, ZNF462, FAM222B, PTP4A1, FZD3, UBN2, RASA4, DIDO1, SPINK1, CITED2,
KRAS, ZNF727, LMLN, OCRL, GFY, LUC7L2, CHD6, FEM1AP2, RP11-763B22.7, PURB, MAML1, ANKRD17, NCOR1, ATRX, DDIT4L, IPO9, VWA5B2, LPGAT1, MAGI1, RALGPS1, PAPSS1, AC255093.2, PRRC2B, RBMY1B, NUFIP2,
MAGEA5P, ASB9, HIBADH, DENND4C, ANKRD26P1, PPY2P, SMARCC1, FEM1AP1, PCDHB2, PGGT1B, MSL1, SOCS7, IRX3, MKLN1, TAF1, ZDHHC2, A1CF, PHIP, HIPK2, ZMYND11, TSC1, MYEF2, TBC1D5, SNAP91, N4BP2,
ZNF43, RP11-757O6.6, ZNF254, FAM193A, ADAM22, REPS1, MAGEL2, BCORL1, TMF1, RAB5B, SCAF11, SENP6, SMARCC2, IQCE, CTDSPL, SETD5, BRAF, MAML3, ATXN7L1, PHF14, ZNF84, PCDHB11, HMBOX1, KMT2C, RP11-561N12.2,
USF3, AMOT, ZNF780B, DOK6, ZNF680, TOP2B, ZNF608, AC255093.1, ZHX1, NSD3, LRBA, ZNF507, DHX36, HTT, PTMAP5, ANKIB1, BRPF3, YBX2, KIF21A, ZNF789, U2SURP, LMTK2, UBA5, TMED6, NT5DC1,
SNX13, LIMD1, REST, PRSS21, MON2, NFIB, WASHC2C, RP4-725G10.4, PCDHB13, GLYATL1, HNF1A, CDK14, APLN, AGGF1P10, MFSD6L, GABRA1, UBXN2B, PRR14L, VPS13A, ANKFY1, MATR3, ZNF681, CAMK2D, GIGYF2, UNC119B,
ZNF253, GABRB2, TAOK1, DPPA5, ZNF98, TCF20, STEAP2, ATF7, ZFP62, FAM234B, DHTKD1, BLTP1, ALB, LCORL, EPM2AIP1, ADGRB1, LRRC37A4P, NSUN5P1, CASKIN1, MLLT10P1, MAP7, HNRNPA1, RP11-40A7.2, EXOC4, LONP2
